Organism: Candida dubliniensis CD36
Source: Gene Ontology annotations
Aspect: biological process
Evidence codes: IEA electronic annotation

Genes annotated directly (2):
- CD36_52470 (uncharacterized protein): acts upstream of or within, IEA
- YHB1 (Yhb1p): acts upstream of or within, IEA

GO term: cellular response to nitrosative stress
Any process that results in a change in state or activity of a cell (in terms of movement, secretion, enzyme production, gene expression, etc.) as a result of a nitrosative stress stimulus. Nitrosative stress is a state often resulting from exposure to high levels of nitric oxide (NO) or the highly reactive oxidant peroxynitrite, which is produced following interaction of NO with superoxide anions.
Identifier: GO:0071500
Parent terms: is a response to nitrosative stress; is a cellular response to chemical stress
